GO term: structural constituent of chromatin
Species: Caenorhabditis elegans
Database: Gene Ontology annotations
Description: The action of a molecule that contributes to the structural integrity of chromatin.
Identifier: GO:0030527
Parent terms: is a structural molecule activity
Aspect: molecular function
Evidence codes: IBA biological aspect of ancestor; IEA electronic annotation

Genes annotated directly (1):
- ZC155.2 (Histone H2A/H2B/H3 domain-containing protein): enables, IBA

Genes annotated directly: enables, IEA; IBA (74):
F20D6.9, his-38, his-52, his-25, his-30, his-15, his-62, his-34, his-71, cpar-1, his-33, his-50, his-21, his-10, his-56, htz-1, hcp-3, his-66, his-5, his-44, his-48, his-74, his-26, his-51, his-49,
his-63, his-41, his-70, his-72, his-60, his-53, his-68, his-13, his-29, his-40, his-19, his-45, his-20, his-12, his-67, his-7, his-57, his-9, his-17, his-27, his-47, his-22, his-37, his-35, his-59,
his-31, his-55, his-2, htas-1, his-3, his-11, his-14, his-42, his-28, his-54, his-18, his-8, his-69, his-65, his-61, his-64, his-32, his-6, his-58, his-46, his-4, his-43, his-1, his-16

Genes annotated directly: enables, IEA (9):
- hil-1 (Histone H1.X)
- hil-6 (Putative histone H1.6)
- hil-4 (Histone H1.4)
- his-73 (Histone H2A/H2B/H3 domain-containing protein)
- his-24 (Histone 24)
- hil-3 (Histone H1.3)
- hil-5 (Histone H1.5)
- hil-2 (Histone H1.2)
- his-39 (Histone H2A/H2B/H3 domain-containing protein)
